# Helsmoortel-Van Der Aa syndrome

Organism: Danio rerio
Source: Alliance of Genome Resources disease annotations
Evidence codes: IEA electronic annotation

An autosomal dominant intellectual developmental disorder that has material basis in an autosomal dominant mutation of the ADNP gene on chromosome 20q13.13.

Associated genes (2):
- adnpa (activity dependent neuroprotector homeobox a): implicated via orthology, IEA based on ADNP (Hsa), Adnp (Mmu)
- adnpb (activity dependent neuroprotector homeobox b): implicated via orthology, IEA based on ADNP (Hsa), Adnp (Mmu)

Identifier: DOID:0070058
Synonyms: ADNP-RELATED CONDITION; ADNP-RELATED DISORDERS; ADNP-RELATED MULTIPLE CONGENITAL ANOMALIES - INTELLECTUAL DISABILITY - AUTISM SPECTRUM DISORDER; ADNP-related syndromic intellectual disability-autism spectrum disorder; ADNP syndrome; autosomal dominant mental retardation 28
Parent terms: is a autosomal dominant intellectual developmental disorder
